# Central Carbon Metabolism iModulon

Organism: Mycobacterium tuberculosis H37Rv
Source: iModulonDB, dataset modulome
Method: independent component analysis of an RNA expression compendium
Expression variance explained: 1.88%

Member genes:
- ppiA (Rv0009): iron-regulated peptidyl-prolyl cis-trans isomerase PpiA [Post-translational modification, protein turnover,and chaperones]
- Rv0199: membrane protein
- secE2 (Rv0379): protein translocase subunit SecE [Function unknown]
- lpdC (Rv0462): dihydrolipoamide dehydrogenase [Energy production and conversion]
- Rv0613c: hypothetical protein [Function unknown]
- gltA2 (Rv0896): citrate synthase 1 [Energy production and conversion]
- Rv1232c: hypothetical protein [Inorganic ion transport and metabolism]
- Rv1233c: hypothetical protein [Function unknown]
- mdh (Rv1240): malate dehydrogenase [Energy production and conversion]
- atpE (Rv1305): ATP synthase subunit C [Energy production and conversion]
- lipI (Rv1400c): lipase [Lipid transport and metabolism]
- gap (Rv1436): glyceraldehyde 3-phosphate dehydrogenase [Amino acid transport and metabolism]
- pgk (Rv1437): phosphoglycerate kinase [Nucleotide transport and metabolism]
- pks11 (Rv1665): chalcone synthase [Secondary metabolites biosynthesis, transport, and catabolism]
- Rv1919c: hypothetical protein [Function unknown]
- tpx (Rv1932): 2-Cys peroxiredoxin [Post-translational modification, protein turnover,and chaperones]
- Rv2054: hypothetical protein [Secondary metabolites biosynthesis, transport, and catabolism]
- rpmB2 (Rv2058c): 50S ribosomal protein L28 [Translation, ribosomal structure and biogenesis]
- Rv2104a: hypothetical protein
- ctaE (Rv2193): cytochrome C oxidase subunit III [Energy production and conversion]
- Rv2288: hypothetical protein
- cfp2 (Rv2376c): low molecular weight antigen MTB12
- Rv2468A: hypothetical protein
- vapC23 (Rv2863): ribonuclease VapC23 [Carbohydrate transport and metabolism]
- Rv3224: iron-regulated short-chain dehydrogenase/reductase [Lipid transport and metabolism]
- Rv3678A: hypothetical protein [Function unknown]
- Rv3747: hypothetical protein
- echA21 (Rv3774): enoyl-CoA hydratase EchA21 [Lipid transport and metabolism]

Function: iModulon enriched with the Central Carbon Metabolism KEGG pathway
Category: Central Carbon
Overlap with the known regulon: precision 0%, recall 0%
